Curated Gene Ontology annotations of one organism
Evidence codes: IPI physical interaction

identical protein binding (molecular function, GO:0042802)
- curA (CurA): enables, IPI with UniProtKB:Q6DNF2 PMID:20660778
- curH (CurH): enables, IPI with UniProtKB:Q6DNE5 PMID:20152156
- curJ (CurJ): enables, IPI with UniProtKB:Q6DNE3 PMID:20152156
- curF (CurF): enables, IPI with UniProtKB:Q6DNE7 PMID:20152156
- curK (CurK): enables, IPI with UniProtKB:Q6DNE2 PMID:20152156

Organism: Lyngbya majuscula
